GO term: histamine-induced gastric acid secretion
Species: Mus musculus
Database: Gene Ontology annotations
Description: The regulated release of gastric acid induced by the interaction of histamine with H2 type receptor receptors with subsequent activation of adenylate cyclase and elevation of intracellular cyclic AMP.
Identifier: GO:0001697
Parent terms: is a gastric acid secretion
Aspect: biological process
Evidence codes: IMP mutant phenotype

Genes annotated directly (1):
- Hrh2 (histamine receptor H2): acts upstream of or within, IMP PMID:10862789; IMP PMID:15476751
